Organism: Homo sapiens
Source: TFLink, small- and large-scale evidence

Targets (7):
DMC1, ESR1, FHIT, HID1, PSMD3, PSMD6, RAD51

Transcription factor: BRCA2 (BRCA2 DNA repair associated)
